Organism: Homo sapiens
Source: ChEA3 tissue library, skin
Content: genes co-expressed with the factor in samples of this tissue

Co-expressed genes (300):
SCAF1, FKBP8, ARHGDIA, ZNF865, HSF1, GNB2, AKT1S1, ZNF777, RAB1B, WIZ, ZNF787, PIK3R2, NELFB, SORBS3, KLF16, ZNF653, RAB5C, MGAT4B, HOMER3, NSMF, STUB1, TRAF7, BTBD2, MAP2K2, YKT6,
ZNF205, SGTA, ZNF358, TLE5, B4GALT2, DOHH, AP2A1, REXO1, MAF1, EPN1, RAB35, STARD3, ATAD3A, CSNK1G2, EVI5L, CCDC106, GRINA, TMUB1, BAX, ERF, RBM42, PTPA, GSK3A, RALY, CHMP1A,
TMEM250, UBALD1, MAP7D1, PPP6R1, SF3A2, ZNF837, UBE2J2, FZR1, UBTD1, TSC22D4, CTDNEP1, TMEM184B, SZRD1, FPGS, STRN4, PPDPF, RNF126, CDK16, CLPTM1, SDF4, COPE, ATXN7L3, INO80E, TFE3, IMPDH1,
KCTD17, CORO1B, IRAK1, PNPLA6, CHPF, ATP6V0C, PPP1R14B, DAPK3, PFN1, ZC3H3, CDC37, ELK1, VPS37C, SENP3, GTPBP6, RPS6KA4, RELA, RIC8A, SLC52A2, CARM1, DGKZ, RABL6, TMEM129, NCLN, RAB11B,
MRPL4, PPP1R9B, ABHD8, CIZ1, NUCB1, KLC2, LRRC73, AKT1, ADRM1, U2AF2, CCDC124, PSKH1, ZDHHC1, PDAP1, LRFN4, SART1, STK11, FSCN1, SLC75A1, INF2, SCYL1, MAPK7, DDA1, PRKCSH, TSPAN17,
HGS, CD151, TSSK6, GNAI2, BAG6, RPL28, CIC, DLST, MBD3, CENPB, MRPL12, SRC, MED16, G6PD, GNA11, UBXN6, INTS15, USF2, UBE2M, NFKBIL1, MLLT1, SIRT6, PPP5C, TMEM259, PEX10,
MED25, CALM3, XAB2, AP1S1, SSBP4, RNF167, MAPKAPK2, CHTF8, SELENON, SLC2A4RG, GPR137, CRTC2, ADAT3, TAB1, DDX54, ZMYND19, TAF6L, PTGES2, IRF2BP1, CDC42EP1, OTUD5, PTPN23, MARK4, LZTS2, WDTC1,
TBL3, RANBP3, SCAMP4, TSR3, SHARPIN, RFNG, RP11-343C2.11, ZNF598, PLXNB2, GFER, CAPNS1, CHMP4B, MYPOP, LRP3, TRABD, GTF2H4, LMF2, TRIP6, PRKACA, SF3B4, TMED9, MEPCE, GIT1, FAAP100, CDIPT,
POLDIP2, TPD52L2, CNOT3, NACC1, ZNF628, UPF1, SHKBP1, SNAPC2, SEPTIN9, PCBP4, CAPN1, DRAP1, SLC25A39, AC018755.16, BSG, PPAN, URM1, FBXW5, VARS1, MED24, TP53I13, GIPC1, PPP4C, MLF2, STX5,
ZER1, TAF6, TRIR, WDR18, MRPS34, OGFR, HNRNPUL2-BSCL2, NDOR1, ATP13A2, TBKBP1, PYGO2, TBC1D9B, PRR7, SIGMAR1, ABHD16B, PEX14, INTS1, DVL1, CAMTA2, DCAF15, HSPBP1, ZNF219, SLC4A2, TMEM115, ENDOG,
GJD3, BCL2L1, PGAP6, TWF2, TPRN, ZFPM1, SLC25A22, AKT2, RCC1L, SLX9, GPAA1, MZT2B, SCAND1, HIRA, INTS5, PPP1R12C, RAB11FIP3, CCM2, SIX5, ISOC2, APH1A, BCAR1, MTA1, SLC25A6, RAB11FIP5,
ZYX, SH3BP5L, RP11-80H5.5, PSMD3, TMEM102, ZNF282, E2F4, CSK, PWWP2B, PFKL, NIBAN2, TSSC4, PLEKHM2, TADA3, SLC33A2, GRN, KCTD5, RHOT2, CACTIN, FAM234A, PPP2R5B, PRCC, FBRS, CDC34, TGFB1

Transcription factor: ZBTB45 (zinc finger and BTB domain containing 45)
